Thrombocytopenia
Homo sapiens, Harmonizome dataset CTD Gene-Disease Associations

A blood platelet disease characterized by low a platelet count in the blood. (Human Disease Ontology, DOID_1588)

Link: http://ctdbase.org/detail.go?type=disease&acc=MESH:D013921
Set type: disease
Association: gene-disease associations by manual literature curation
Measurement: association by literature curation

Genes (2144):
ITGA2B, HLA-A, ITGB3, TNFRSF10A, WDR1, PF4, GP9, GP1BB, EPO, ITPA, ETV6, MTHFR, PECAM1, ASPG, XDH, ALB, IFNA2, FCGR2A, IL3, CSF2, CSF3, CYCS, GATA1, CASP3, BAX,
TNF, BCL2, IL6, CDKN1A, TP53, ABCB1, CASP8, ABCC1, BCL2L1, CYP3A4, PARP1, CAT, VEGFA, FAS, CASP9, IL1B, MYC, JUN, RELA, SOD2, GSTP1, CXCL8, GADD45A, F3, TGFB1,
ABCC2, HMOX1, TYMS, CCL2, NFKB1, CDKN1B, IFNG, AKT1, MPO, SERPINE1, TNFSF10, CCND1, DDIT3, RB1, FOS, BIRC5, PTGS2, NFKBIA, XIAP, MAPK3, EGFR, MDM2, H2AX, ABCG2, VCAM1,
NR3C1, F2, MGMT, PCNA, IL10, HIF1A, EGR1, MCL1, CCNB1, ICAM1, IL1A, ABCC3, MAPK1, CYP1A2, CDK2, THBS1, FASLG, TYMP, ERBB2, ABCC4, COL1A1, CYP1A1, NOS2, CDK1, SLC22A7,
MMP9, AGT, CASP7, CFLAR, NQO1, IGF1, CLU, BAK1, TNFRSF10B, BID, CYP2C9, DUSP1, CHEK1, EDN1, IL4, HSPA1A, ATF3, GSTT1, TAGLN, ALDH1A1, CDKN2A, CYP3A5, HSPB1, CYP2C19, IGFBP3,
CD44, CASP2, MAPK8, DPYD, TIMP1, EGF, CP, MMP2, GSTM1, BBC3, E2F1, BTG2, GSK3B, CXCL1, PPARG, SPP1, BIRC3, CCND3, CCNE1, IGF1R, CASP6, NUPR1, HSPA8, SERPINB2, CTNNB1,
GDF15, HSPA5, STAT3, BIRC2, CXCL2, ATF4, ID2, UGT1A1, VIM, SPARC, S100A9, DKK1, GPX1, CCNA2, EDNRB, TNFAIP3, CYP2D6, CDA, RAD51, MMP1, MBP, SOD1, ABCB11, MAPK14, TOP2A,
SLC22A8, POR, LCN2, UNG, CCNG1, STAT1, NOS3, ASNS, FGF2, ATM, C3, PMAIP1, TXNIP, CEBPB, TNFRSF1A, IFITM1, PPP1R15A, FHL1, ANKRD1, CHEK2, GCLM, GCLC, AIFM1, CALR, BNIP3,
SAT1, SLC22A1, SGK1, PLAT, BAD, PRC1, CXCL10, SP1, CTSL, BCL2L11, TFRC, DHFR, IRS1, CCN1, APP, ALAS2, MAP2K3, IGFBP5, DDIT4, NFE2L2, HERPUD1, CCNB2, MMP3, ERCC1, INSIG1,
BRCA1, TGFB2, EIF4EBP1, CCN2, NR1I2, IL2, S100A8, ANXA2, ADM, F2R, SLC2A3, NPPA, HSPD1, HRAS, NPPB, CTH, SLC22A5, SRXN1, TXNRD1, CYP1B1, GAMT, KLF6, EPHX1, S100A4, MKI67,
COL1A2, FN1, IL1RN, KLF4, SPON1, ADAMTS1, HBEGF, PRKCD, CDH1, CDC6, ATF5, CYP2E1, IFRD1, CITED2, CDC25A, BDNF, UBE2C, TPD52L1, GSR, AURKA, XBP1, INHBE, APAF1, MAPK9, APEX1,
MARCKS, PMP22, BTG3, ACKR3, CCL3, RAC1, ABCA1, PRL, FKBP5, GADD45B, ABCB4, TFAP2A, ASL, FDFT1, CYP2C8, RRM2, KRT8, SLC3A2, CDKN3, CCNG2, CDC25B, SLC2A1, CDK4, COL3A1, ABCC6,
GPX3, CES2, HSPA1B, S100A10, LMNB1, HMGB2, RAD50, VDR, PLAU, TRIM2, ARL6IP5, APOE, RGS2, GJA1, CD68, ABCC5, ERBB3, PPARA, NRP1, AKR1B1, PHLDA3, TNFRSF11B, MT2A, GPX2, KRT18,
CDKN1C, LAMC2, VCAN, DUSP4, ALAS1, RRAS, LEP, ODC1, TAP1, PPP3CA, MTHFD2, SLC22A6, BMP4, ACO2, CTSD, RPS6KB1, IL1R1, ANXA1, TMEM97, TFF3, VLDLR, PLK1, TCF7L2, CXCL12, RGS4,
ALDH2, CD36, NEDD9, MYB, CASP1, ENC1, PTEN, G6PD, RBM17, LGALS3, MAOA, ANXA4, WEE1, ACTA2, TNFSF9, HSPA9, CREM, BHLHE40, AREG, PDGFB, PTGS1, MAP2K4, G0S2, PLA2G4A, TNFSF11,
MT1A, CXCR4, CCND2, TFPI, STMN1, MCM2, MYBL2, SRGN, HGF, SERPINC1, FOSL2, HSPA2, PLG, ATP7A, XRCC5, S100A11, RARA, PTK2, CYBA, GATA3, CAV1, IL12B, AURKB, INHBA, PTTG1,
SCD, GJB1, MAP2K2, SLC16A1, CASP4, PGD, NGF, MAP2K1, MAP2K6, IER3, FASN, SLC1A5, DNMT1, SLC7A5, GSTA1, SDC1, AKAP12, CKM, FOXO3, MCM7, IRF1, GAPDH, BSCL2, NR0B2, IL18,
KIF20A, PIR, KPNA2, PRDX3, KITLG, ISG15, SLC16A6, TLR4, CCL5, DEPP1, LMCD1, PPARD, DIABLO, PIK3R1, RPS6, WIPI1, REN, SMAD2, CKB, PDE4B, EPCAM, TUBB, CEBPA, HDAC4, SNCA,
BTG1, BECN1, IKBKB, ATP2A2, HBB, ADRB2, SP3, SLC22A2, ASS1, ALDOA, MAPKAPK2, GEM, EMP1, TIMP3, PKM, SLC46A1, PRKCB, IL23A, TFPI2, TEK, IGFBP1, SPHK1, FYN, TOP1, UGT1A8,
LDLR, ERBB4, CDK7, FGA, AXL, ZFP36L1, CALCA, TNNI3, UGT1A6, ARHGDIB, ACADM, EIF2AK3, A2M, COL6A1, ANXA5, CD14, BCAR3, PHLDA1, TERT, FSHB, ECHS1, CRP, ARHGDIA, COL6A3, DNAJB1,
FMO1, PRDX1, PHLDA2, NFIB, FLT1, CCNE2, NBN, PKLR, HADH, CASP12, CSF1, IDH2, OAT, CD38, ETS2, AVP, BCL2L2, EGR2, ZEB1, MYH7, NPY, DBT, GADD45G, IER5, NES,
CD40LG, G6PC1, MAGED1, CYP2B6, SLC29A1, COX17, TPMT, PLSCR1, NDRG1, SELP, CDK6, MAD2L1, COL18A1, SFN, CRYAB, PDXK, NR2F1, TOB1, MMP13, SESN1, CD74, PKP2, HDAC1, GUCY1B1, SRM,
CTSS, VWF, CHAC1, SOX4, IFIT1, PROC, FGF1, MTOR, IL12A, PPARGC1A, KCNK1, CYC1, EFNA1, TRAF1, GLUL, CTSB, PDIA4, ERCC2, MX1, XRCC6, NFE2L1, ITGB1, CFB, BCL6, NME1,
SRC, HMGA2, FADS1, FANCG, GSTA3, ARF1, CPT1A, PRDX6, NAMPT, MSMO1, POSTN, S100P, ADD3, XRCC1, LMNA, HPGD, CYBB, RIPK2, GARS1, BIN1, SFXN1, TGFBR3, TAC1, LPL, AKT2,
CD9, CHUK, ISLR, IGFBP4, HSPE1, MAP1LC3B, GOT1, TIMP2, UCP2, E2F3, INS, SLC20A1, CBR1, SLC7A11, NR2F2, RHOB, CRIP2, HAVCR1, AR, HPRT1, HMGB1, MMP14, PRLR, FGFR1, HSP90AA1,
IFI30, NFKBIE, DUSP2, KIF3A, TK1, LYN, SOCS1, ITGAM, IGF2, PHGDH, AGR2, SHMT2, PIK3R3, KAT2B, DBN1, NUSAP1, PELO, BUB1, ECH1, NCF2, GUSB, VDAC1, BIK, VASP, YWHAQ,
EMP3, RRAS2, RBPMS, PSAT1, CDKN2C, MSH2, GSTA2, REL, ALDH3A1, JAK1, BRCA2, DPP4, RAC2, PGRMC1, DUT, ATP1B1, ME1, EIF4A2, ARL4C, TJP3, KRT19, RARB, PRNP, NR4A1, EDNRA,
EPOR, BAMBI, RAMP1, PIGA, SELE, RGS16, TGIF1, RAF1, DHCR24, KCNH2, RRM2B, ZFP36L2, TPD52, ANXA3, CYP26A1, KDR, PDGFRB, LBP, CYP27A1, HSF1, ATP1A1, CEBPD, PPIF, TFF1, PLK2,
TGFBR2, CADPS2, TIPIN, SLC12A1, KIFC1, MAFF, MELK, BACH1, TUBA4A, MDK, TRIB3, BMP7, ADA, SELL, ENPP2, TRAF2, P4HA1, ELF3, HMGCS1, GSTM3, PRKCE, KCTD12, TANK, SLC12A3, GSN,
BST2, RRM1, PRKDC, GPT, FANCL, BUB3, TUBB3, EIF2A, CDC20, AHCY, BARD1, EPHX2, FBXO32, CREB1, ID3, CD52, B2M, RPA1, CD274, GAS7, PPM1A, ITPR1, ROCK1, SDF2L1, CLIC4,
WARS1, MAP2, SLC19A1, PRKCZ, EPRS1, LGALS1, FABP4, TGFA, MCAM, UBE2I, SERPING1, PCK2, UGT2B17, H4C3, PDCD5, TRIB2, ACACA, AKR1C3, KLF5, SLC40A1, PLTP, FABP1, ANGPT1, NDUFS2, FOSL1,
VGF, CCL11, ADCY7, ABHD2, TUBA1A, MME, C1S, TMSB10, CSNK2A1, SULT1A1, IL5, C1QA, TXN, ACSL1, CD55, CYB5A, EMP2, RANBP1, DUSP10, MVP, SLC25A4, ATP7B, ABL1, SKP2, ANGPTL4,
ITGB2, CYP19A1, ITGA2, BCL2A1, NFAT5, ID4, FAM171A1, PCTP, FUT8, LGALS8, CA12, FSCN1, SAMHD1, CUL4A, THBD, HMGCS2, ACO1, AQP3, LDHB, BCL3, H1-2, RFC3, SERPINE2, NUCLEOLIN, NR1I3,
S1PR1, DSC2, MXI1, SESN2, CLDN1, HMGCR, TXN2, AK4, MUC1, SLPI, TPM1, GRN, GSTA4, THNSL2, NPHS2, CIDEB, SATB1, USP3, ACAA1, DBF4, ALOX12, GZMB, MASP1, NFIC, XPA,
BCAT1, RTN4, CDC42, MCM4, SQLE, SCNN1A, OTC, BAG3, SLC22A3, CX3CL1, NAB2, SLC25A1, HAO2, PRDX2, CCAR1, TCF7, TIMM23, TJP1, SOCS3, DCN, HSD17B4, MAP3K5, NR3C2, YWHAE, CEACAM1,
SORBS1, STAT5B, CDK5, FABP3, PTGES, LHX2, IL15, ANPEP, GRB7, ECI1, ZMYND8, TTK, CREBBP, DNAJA1, BUB1B, C4B, GLDC, NIBAN1, ITGAV, HSPA4L, BLVRB, WNT5A, PCK1, LPIN1, MYH6,
PTPN13, TBX21, SHMT1, RAD23B, PDPK1, RASSF1, CCL20, AKR1C2, PLAUR, TNC, DCXR, SLCO2A1, PRKACB, TP53INP1, LAMC1, FOXQ1, PRKCA, F8, BLM, BGN, XRCC4, MPZL1, MCCC2, FUCA1, RHOBTB3,
GHR, UGT1A3, ZWINT, ACTA1, MOK, OSBPL10, IGFBP2, DST, LOXL2, SPON2, ATP6V1A, ENPP1, LY6E, GOT2, LDHA, NFKBIZ, NRIP1, ALOX5AP, WT1, CYP4A11, ADAM19, PPP1R2, WNK1, ACVR1C, CCN4,
CDC25C, TMSB4X, SIK1, CSRP3, KIF23, NTRK2, LHB, LIF, ELOVL6, FANCC, LYZ, NMT2, CD34, FGF7, IFI6, EGFL6, CD24, OLFML3, CALD1, IFIT2, TF, FOXO1, ESR1, FCGR2B, RHOA,
IGFBP7, AK2, PPL, PA2G4, ATF2, SLK, HMGN3, INA, LHFPL6, MYOF, ATG7, UBC, TKT, HMMR, TCF4, JUNB, MGP, MTUS1, LGALS3BP, CPT2, ARG2, DNAJB9, HNRNPAB, NUDT4, SRPX,
APOA1, PON1, APOB, STIP1, LIPC, GGCX, TNFSF13B, CYP7A1, FKBP1B, PSMA6, FKBP1A, SLC16A3, IL7, AKR1C1, THRA, EIF2S1, GGT1, BNIP3L, MAP3K1, HSP90AB1, ITGB5, CALB1, PAWR, XPC, TFDP1,
KYNU, RASL11B, MEST, ARRDC2, CYLD, P4HA2, SLC67A1, TNFRSF11A, PLA2G2A, STC2, UCP1, MPC2, NCOA3, CYP27B1, APCS, TNFRSF12A, TSC22D1, CAPN2, EIF4E, GFAP, JPT1, GGH, CLGN, CPE, TMPO,
OSMR, DNMT3B, REST, SH3BGRL3, AQP1, IL11, GPNMB, EP300, GAS6, CYFIP2, ACY1, DKK3, DMAC2L, TCF3, UBE2B, LMO7, NPR1, PCOLCE, PPP1CB, PELI1, OGDH, ACADVL, GPER1, SLC39A8, FOSB,
GNAS, PDIA3, PPP1R1B, HLA-F, ISG20L2, APOBEC3C, SLC2A4, GSTZ1, STAT6, PLK3, HTRA1, EIF1AX, ACIN1, NBL1, UBE2L6, HPCAL1, IL17RB, SEMA3C, GBP1, BMP2, SOCS2, IL1R2, SYNCRIP, MFGE8, RND1,
CD47, FMO3, NAT2, HSP90B1, GART, FZD1, COTL1, FNBP1, SLC2A2, ALPL, SLC30A1, SERPINH1, ACTC1, COL11A1, MXD1, NEDD4L, RXRA, RUNX1, FAABTP, SIVA1, THRB, SIRT1, CCL4, SERPINB9, IFI44,
EIF3A, GZMA, RUNX3, IL16, GPSM2, PPP1R12A, CCL7, NCF1, LOX, PARK7, ACHE, UCHL1, MAGEA6, RFC1, DNASE1, RGL1, RRAGD, RBL1, ZNF552, H6PD, COL6A2, NASP, ABHD4, MPG, MEF2A,
CLDN7, ST3GAL1, DNAJB4, CES1, LIG1, RRAD, FST, ENO1, AHR, GSTM2, POLG, MAP4K4, FBLN5, POU2F1, SALL1, MR1, ATP5ME, TRIM22, SURF4, BORA, MED13L, MARS1, AHCYL1, CLK4, RFTN1,
FA2H, SLCO2B1, CYB5R3, TPI1, KRAS, DCT, RGS1, CDCA7, GRK5, EIF1, ETFB, FHL2, FGF21, CYP3A7, ATP2B1, DECR1, MAPT, HSD11B1, ABHD1, SLC44A1, TNFRSF14, PCCB, SDC2, EXO1, UGT1A7,
STOM, CSAD, PGM1, GPR176, HRK, REPS1, ENPEP, COL4A2, CCNL1, SUCLG1, CXCL5, TSPO, ACTB, RUNX2, WNT4, VCL, DNAJC3, KLF9, THRSP, CDC37, WIF1, AZIN1, PC, GTF2H5, RBM24,
CHI3L1, SLC13A3, GMDS, PCDH7, LSP1, RPS27L, SYP, RORA, CANX, PTX3, CYP24A1, FADS2, S100A6, EPAS1, TP53I3, GRPEL1, UTP3, PPM1D, ITGA5, SLC31A1, SLC27A2, NT5E, CLDN4, RPSA, CAPN1,
ABCB6, PKIA, SDHC, DUSP3, FGB, HNF4A, UGT1A10, ACE, PROS1, NREP, SPTBN1, FOLR1, RBL2, ISYNA1, PTPRD, SORL1, AKR7A3, SLC1A2, CYP2A6, KLF2, AOX1, TSC22D3, APOA4, PLIN2, INPP1,
MATN2, HMGN1, GNAT1, NDUFS8, SQSTM1, KNG1, PHYH, NOCT, GFRA1, EIF4A1, IRF9, GAS1, TNFRSF1B, SLC38A2, DBI, GBP2, NAT1, OCLN, DUSP6, ACOX2, SMC4, SLC31A2, RPA3, SEC31A, GPM6A,
PBK, F10, GLRX, CCNF, FTH1, TGM2, TLR2, NOX4, NR1H3, NFKB2, CST3, ITGB6, TNFAIP8, SORT1, ZBTB16, FMO2, SLC10A1, LDB2, PITPNC1, MAP7, CTBP2, CAP2, SLBP, HGD, ID1,
HSPB8, MCM6, GAST, CTSH, OGT, CRH, SOX17, RPS19, IL13, KIF2C, SERPINB1, CRABP1, PARD3, RGS10, ANK2, TAX1BP3, SARS1, PSD3, NAB1, FRMD4A, MAPK7, SREBF1, EEF2, CD59, GRB10,
TCF19, CAPG, FDXR, USP2, UBL3, WTAP, NDUFA10, PGK1, INSR, RAN, ACOX1, IL13RA1, MT1G, CD83, PSMA1, CENPF, UGT1A9, RBBP4, SLC1A1, ARC, IDI1, PLAC8, MKNK1, AVPI1, RAB8B,
GALM, GPR137B, KRT23, COX7B, PTPRE, NOS1, PTGER4, NRG1, PSMB3, PROCR, CKAP2, TRADD, EEF1G, LUM, FBLN1, NINJ1, CLDN3, HLA-G, CLCN7, SLC2A6, UGDH, TAT, COCH, MT1X, FXYD3,
PDIA6, SCN1B, COX6A1, CSTF3, ARHGEF3, YARS1, CLTC, MYO6, NGEF, VOPP1, SFRP2, ERCC4, MT1E, COL5A2, POLB, SNAI2, ACTG2, POLA1, TNFRSF19, NR4A2, CYP8B1, TPM3, CBS, ALDOC, ABLIM1,
CD53, PTPN3, FZD5, UBE2H, LBH, PSMB1, DFFA, BAG1, PSRC1, STC1, NRAS, PTPRF, NUCB2, MTR, NR4A3, APBB1IP, RAB8A, PBX3, SLCO4C1, DENND5A, RIPOR2, IL27RA, ALAD, PTK2B, PTCH1,
LPAR1, CDT1, SMOX, MALAT1, TSC2, PTGER2, MLH1, PTPRC, FUBP1, NAV2, SPTLC2, SGK2, CD151, PZP, SLC25A3, CNR1, CKS2, GSTT2, COL4A1, KIT, ARHGAP9, PSAP, ASAH1, ACADL, LCK,
CD69, BACE1, ATR, HDAC9, FGFR1OP2, NAPA, QKI, FMO4, SIGMAR1, TGFBR1, TFAP2C, PFKFB4, C1R, CSE1L, LIMA1, DTYMK, PTPN11, HTATIP2, BMAL1, PAPSS2, CA3, EEF1A1, GSTO1, FGFR3, IDH1,
PDGFA, KRT17, NAP1L1, TACC3, NOL3, PPP2CA, NID2, SCNN1B, MAP4, CAMK2A, PRKD3, GRINA, ATP5F1D, SLC19A2, FLNC, EI24, EIF2S2, SLC22A9, DAXX, OXCT1, PSIP1, ERN1, ARHGEF7, S100B, SEPHS2,
RCAN2, CPEB1, HCLS1, NUS1, LHFPL2, CPSF6, KIFAP3, EFNB3, JUND, MYD88, NPM1, RELN, MGST2, RGCC, GAB1, MMUT, TRPV6, VAT1, NFATC3, SLC5A5, F2RL1, GABRB3, MAPK10, ERP29, THY1,
COL2A1, SMAD4, PML, PAX6, HNRNPA2B1, PNPLA2, SBSPON, UBA2, NRIP3, DCAF8, CUX2, TOR1A, SNAP29, SRSF7, TM6SF1, PHLDB2, GYPC, MCM5, CDC34, CLIC1, PERP, DDR1, STK17B, TRAP1, RAD23A,
CCS, DLC1, HK1, CDCA8, RPL6, FGF9, EIF5A, SRD5A1, ARG1, ADRA1B, TNFAIP6, HSPH1, CDKN2B, CSF1R, PFKP, IKBKG, TUBB6, MCM10, RASA1, IFIH1, PMEPA1, AGPAT4, GTPBP4, SNRPA1, ST13,
PPP1R15B, PPP2R5A, PCBP1, RIPPLY3, RAB17, CFTR, SCARB1, GRIN1, CD40, ABCG5, SLC11A2, ADIPOR2, DGAT1, TRIB1, ACSS2, FANCI, PPIB, MDM4, PTPRK, ST3GAL5, ITGB4, PLLP, MYADM, CYP2C18, CMTM6,
UPP1, LARP6, IGF2BP3, GFI1, CORO1C, SUV39H1, PCSK6, RIPK1, PDHB, CACNA2D1, MAP3K7, CRIP1, SOX18, PTMS, NDUFS1, THBS2, EGR3, CDO1, ACAT1, ALCAM, NUDT15, ARHGEF19, EHHADH, HLA-DQB1, UQCR11,
LIMK2, EPSTI1, LGALS4, COBL, MYCBP, TBL1X, C1QB, NDRG2, SMPD1, BASP1, QSOX1, SLC5A3, ANK3, H2BC21, TM4SF1, ELAVL1, IFNGR2, ACSL6, ARNT, NEFH, HES1, GAD1, IFNA1, ACTN1, GPC1,
NID1, SERINC3, IL10RA, DNAJA2, SLC39A10, CCT3, DLAT, TREX1, FARS2, FGF5, LGALS9, KCNAB1, TSPAN4, DLST, IL6R, RACGAP1, ACSL3, BRAF, IRF7, PROM1, ORM1, IL2RA, MRPL57, DNAJC6, KIF9,
GATA5, LAMB1, KRT7, INCENP, MAP3K6, HSPA4, E2F8, LCAT, GLS, KEAP1, PIP4K2A, PDGFRA, TNRC6A, AP1S2, CREB5, LZTFL1, NEAT1, STK17A, MLLT3, LTBP2, IRF2, FOXM1, DMD, RBP4, DHRS3,
ACOT1, MAF, MT1F, PSMA5, GPAT3, CELF2, MTURN, ZNF202, FTL, LSS, CFD, FBN1, CTSK, MYCN, ACAT2, LTA, GATA4, FKBP4, EFNA2, SRP19, FBXL3, DLK2, COX5A, PSMD12, BDH1,
CD8A, LOXL1, FANCD2, GBE1, ZBTB20, MFN2, MMP16, PAIP1, TNFSF13, NCF4, SUCLA2, SRI, SEPHS1, SPRED1, WDR26, PALM2AKAP2, GPM6B, MSH6, FDPS, PDLIM7, CBR3, STAR, MGST1, ADCY9, VAV2,
AQP2, ABHD3, GALNT3, EIF4EBP2, NPTX2, TBC1D4, BACH2, TENT5C, NDUFS5, FOXC1, NOTCH1, GPX4, EREG, GPAM, AFP, SDC4, MYL9, PSMB2, USP18, TXNL1, NPHS1, SLC25A25, SLC27A1, TDO2, PNRC1,
CAMK4, CYP2S1, LAMA3, RAB31, HAND2, MRM2, ZBTB24, RBM34, HDGFL3, MIR15A, SPPL2A, BICC1, RELB, FBP1, DES, UGCG, GAL, DNAJC10, BCKDHA, CFI, PSMD11, RACK1, TUBA8, NPAS2, DNAJB6,
EFEMP2, UROD, CLEC2D, RYR2, TDRD7, IFI44L, ARHGAP5, GINS2, ZNF544, ABCC11, HMG20B, SMAD7, PFKFB3, GCH1, TH, XRCC3, H1-0, ATG5, NGFR, ICAM3, NSMAF, URI1, CERS4, MAN1A1, NIFK,
CLCN4, YIF1A, SYT1, AARS1, NFATC4, SLC14A1, CD81, MPZ, BCAT2, LRBA, RTKN, RAB3B, NFKBIB, NTF3, MAP1B, LAMB3, NCAPH, NQO2, RBM3, ADK, HSD17B2, CPN1, GDPD3, LIMCH1, MAP3K12,
STBD1, ARHGEF2, MGAT2, TUBG1, NDUFA3, HEXA, TUFM, KLF13, ACOT4, GNAI3, TRIM63, SELENOM, CAMK2D, TLR3, IGKC, SULT2A1, HAMP, TRIM26, IGSF11, CUBN, PLCG1, ELF2, EIF2B1, IL15RA, DYM,
CNOT7, PCSK9, P2RX7, BIRC7, PAICS, CCR7, INKA2, ADCY6, NUCKS1, ABCG1, EIF3C, ABCA5, TSHZ1, PLPP3, NDUFA5, MLLT11, UCK2, CXCL16, TPP2, DUSP5, TTR, PDK4, BHMT, EZR, IL33R,
AKR1A1, TGFBI, GRIA2, CSRP1, SRSF1, MYH10, PGF, ADORA2B, ELOVL5, SYT7, IGSF10, MYCBP2, SNED1, NUP153, SNAPC1, F12, RND2, STARD4, DYRK2, MICA, CTPS1, TMEM123, HMGN2, TACC1, ANKRD10,
HIBADH, GPLD1, MACF1, ATXN1, NEXN, MAPRE1, AACS, SMOC2, TARS1, MBNL1, CLTB, HINT1, TEX261, KCNQ4, BNC2, CHST11, NEDD1, PSMA4, RPS6KA3, FABP2, PLAGL1, HNF1A, CSK, CALM1, LEPR,
PSMB4, SORBS2, AP1S1, HNRNPR, CYP26B1, PVR, SERPINA3, CBX3, SLC6A12, CAMK2B, RABGGTB, RSAD2, NEK6, CIDEA, SDHB, ANGPTL2, KIF1A, ADH4, MTTP, XAF1, GNAI2, MAG, PSME4, CYP39A1, NDC80,
FMO5, RBP1, AGTR1, SYNPO2, COX11, NDUFA9, ANKRD28, SKIC8, POLE4, GTPBP1, PLIN3, PRR16, ATG3, HCST, ADAM17, SFTPB, TUBB2A, MIR128-1, HOPX, SYN2, SMAD6, B4GALT1, FOXP3, PLXNA2, IMPA1,
MERTK, IFITM2, GSPT1, MAP1LC3A, ESM1, PRKCI, ARHGAP18, PDK1, PTP4A1, MT-CO1, SLC6A6, SLC6A8, IL7R, USP36, RAP1B, CMPK2, CCNH, DUSP14, SON, CD2, BLMH, TRIM38, SUCLG2, TMEFF1, ECE2,
AMFR, ANGPTL6, DDX50, PXK, NT5C2, SOCS6, HUS1, NHERF1, TPX2, ATP5F1B, HBP1, KIF1B, IFNGR1, PIM1, C1QBP, SERPINI1, DACT1, LTBR, MTHFD1L, PRKAB1, TRIM16, CLIP1, L1CAM, PPP2R2A, TMEM267,
PIGY, MGLL, ALDH3A2, LIN7B, MANBA, ARHGEF26, TNFRSF9, RO60, OSBPL6, AIF1L, ZDHHC14, NDUFC2, ARHGAP10, TMEM47, EFHD1, DAPK3, PLCE1, ATP2A1, PLP2, RPS6KA2, H4C16, BAAT, GULOP, RHOQ, SLCO3A1,
IRF6, CGREF1, PNPLA3, IQGAP1, EFNB1, PLOD2, RNASE4, LIFR, SMAD3, MET, SCNN1G, VMP1, EVI2A, PPAT, TEAD1, DSE, RPL3, KCNMA1, RORC, MMD, PUS3, SET, MAP3K8, DPYSL4, PTGER3,
OLFM1, NME4, COX4I1, LTBP1, RCAN1, EIF4B, DENND2B, SLC17A8, PLCL1, MXRA7, PHF1, CHFR, CHN1, ARHGEF6, SLC66A2, NFX1, ELMO1, ACLY, GCK
